Organism: Homo sapiens
Source: Human Phenotype Ontology gene annotations

Genes with this phenotype in their diseases (7):
- SPTBN1 (spectrin beta, non-erythrocytic 1): developmental delay, impaired speech, and behavioral abnormalities (OMIM:619475, 1/29)
- HYMAI (hydatidiform mole associated and imprinted): Paternal uniparental disomy of chromosome 6 syndrome (ORPHA:96191, occasional)
- STOX1 (storkhead box 1): Preeclampsia (ORPHA:275555, very frequent)
- PLAGL1 (PLAG1 like zinc finger 1): Paternal uniparental disomy of chromosome 6 syndrome (ORPHA:96191, occasional)
- GLB1 (galactosidase beta 1): GM1 gangliosidosis type 1 (ORPHA:79255, occasional)
- FLT1 (fms related receptor tyrosine kinase 1): Preeclampsia (ORPHA:275555, very frequent)
- CORIN (corin, serine peptidase): Preeclampsia (ORPHA:275555, very frequent)

Further genes annotated to more specific terms (36):
- ARID2 (AT-rich interaction domain 2)
- BCL10 (BCL10 immune signaling adaptor)
- CD46 (CD46 molecule)
- CDKN1C (cyclin dependent kinase inhibitor 1C)
- CDKN2A (cyclin dependent kinase inhibitor 2A)
- CFH (complement factor H)
- CFI (complement factor I)
- CHEK2 (checkpoint kinase 2)
- DLK1 (delta like non-canonical Notch ligand 1)
- FANCF (FA complementation group F)
- FGFR3 (fibroblast growth factor receptor 3)
- GeneID:105259599
- HELLPAR (HELLP associated long non-coding RNA)
- HMGA2 (high mobility group AT-hook 2)
- HSPG2 (heparan sulfate proteoglycan 2)
- IGF1 (insulin like growth factor 1)
- IGF2 (insulin like growth factor 2)
- KCNQ1 (potassium voltage-gated channel subfamily Q member 1)
- KCNQ1OT1 (KCNQ1 opposite strand/antisense transcript 1)
- KIT (KIT proto-oncogene, receptor tyrosine kinase)
- LBR (lamin B receptor)
- LMNA (lamin A/C)
- MDM2 (MDM2 proto-oncogene)
- MEG3 (maternally expressed 3)
- MKS1 (MKS transition zone complex subunit 1)
- MUSK (muscle associated receptor tyrosine kinase)
- NOTCH3 (notch receptor 3)
- PHGDH (phosphoglycerate dehydrogenase)
- PLAG1 (PLAG1 zinc finger)
- PPP2R5C (protein phosphatase 2 regulatory subunit B'gamma)
- RTL1 (retrotransposon Gag like 1)
- SKIC3 (SKI3 subunit of superkiller complex)
- SPINK5 (serine peptidase inhibitor Kazal type 5)
- STK11 (serine/threonine kinase 11)
- TP53 (tumor protein p53)
- ZMPSTE24 (zinc metallopeptidase STE24)

Phenotype: Abnormal placenta morphology
An abnormality of the placenta, the organ that connects the developing fetus to the uterine wall to enable nutrient uptake, waste elimination, and gas exchange.
Identifier: HP:0100767
Synonyms: Abnormality of the placenta; Placental issue
Parent terms: is a Abnormalities of placenta or umbilical cord
Child terms with annotated genes: Calcified placenta (1); Placental abruption (6); Abnormal placental size (16); Placental mesenchymal dysplasia (5); Choriocarcinoma (8); Placenta previa (2)
